Organism: Homo sapiens
Source: Rat Genome Database disease ontology annotations
Evidence codes: IAGP association of genotype and phenotype

Genes annotated directly (1):
- ECHS1 (enoyl-CoA hydratase, short chain 1): IAGP from ClinVar PMID:25741868

Disease: hemidystonia
A multifocal dystonia that involves the arm and leg on the same side of the body.
Identifier: DOID:0050846
Parent terms: is a multifocal dystonia
